# GOMF_SCAVENGER_RECEPTOR_BINDING

Organism: Mus musculus
Source: MSigDB 2026.2.Mm, GO molecular function

scavenger receptor binding

Members (5):
Fpr3 Fpr2 Gba1 Pdzk1 Fpr1

Exact source: GO:0005124
